HP_ABNORMAL_EPIDERMAL_MORPHOLOGY
Homo sapiens, MSigDB 2026.2.Hs, Human Phenotype Ontology

Abnormal epidermal morphology. An abnormality of the morphology of the epidermis. [https://orcid.org/0000-0002-0736-9199]

Exact source: HP:0011124

Members (109):
AAGAB, ABCA12, ABCC6, ADAM17, AKT1, ALOX12B, ALOXE3, ASPRV1, ATP2A2, ATP2C1, CARD14, CARMIL2, CASP14, CAST, CCDC91, CDSN, CERS3, CHUK, CIB1, CLDN1, COL14A1, CSTA, CYP26C1, CYP4F22, DCAF17,
DCLRE1C, DNM1L, DONSON, DSC3, DSG1, DSP, EBP, ECM1, EGFR, ELOVL1, ELOVL4, ENPP1, EXPH5, FERMT1, FLG, FLG2, GJA1, GJB2, GJB3, GJB6, GNB2, GRHL2, HLA-B, IKZF1, IL1RN,
IL2RA, IL36RN, IL7R, INSR, IRF4, JUP, KDSR, KIF11, KIT, KLK11, KRT1, KRT10, KRT13, KRT16, KRT2, KRT6C, KRT74, KRT9, LDHA, LIPN, LMNA, LORICRIN, LRBA, LRP1, MBTPS2,
MPDU1, MPV17, NIPAL4, NLRP1, NSDHL, OSMR, PERP, PKP1, POGLUT1, PPP2R3C, RAG1, RAG2, RASA1, RECQL, RIGI, RNF168, SAMHD1, SASH1, SDR9C7, SERPINB7, SERPINB8, SLC27A4, SLURP1, SMARCAD1, SPINK5,
SULT2B1, TGM1, TGM5, TUFT1, WNT10A, XYLT1, XYLT2, ZMPSTE24, ZNF750
